microRNA set: oxidoreductase activity, acting on metal ions, NAD or NADP as acceptor (GO:0016723)
Species: Mus musculus
Database: miEAA, GO Annotations indirect mature

microRNAs (4):
mmu-miR-290a-5p mmu-miR-292a-5p mmu-miR-3087-3p mmu-miR-3470b
